# GO0022027 interkinetic nuclear migration

Organism: Mus musculus
Source: miEAA, miRWalk GO mature

microRNAs (12):
mmu-let-7b-5p, mmu-miR-15a-5p, mmu-miR-181a-5p, mmu-miR-19b-3p, mmu-miR-223-3p, mmu-miR-24-3p, mmu-miR-301b-3p, mmu-miR-324-3p, mmu-miR-340-5p, mmu-miR-758-3p, mmu-miR-7b-5p, mmu-miR-9-5p
